# NBPF3

Organism: Homo sapiens
Source: miEAA, miRTarBase mature

microRNAs (28):
hsa-miR-1250-3p, hsa-miR-1324, hsa-miR-142-3p, hsa-miR-20b-3p, hsa-miR-2116-5p, hsa-miR-22-5p, hsa-miR-30a-3p, hsa-miR-30d-3p, hsa-miR-30e-3p, hsa-miR-3137, hsa-miR-3617-5p, hsa-miR-3664-5p, hsa-miR-3675-3p, hsa-miR-3942-3p, hsa-miR-4255, hsa-miR-4279, hsa-miR-4431, hsa-miR-4522, hsa-miR-4677-5p, hsa-miR-5193, hsa-miR-526b-5p, hsa-miR-549a-3p, hsa-miR-6073, hsa-miR-641, hsa-miR-660-3p,
hsa-miR-6845-3p, hsa-miR-7154-5p, hsa-miR-8060
